# TG(22:5(4Z,7Z,10Z,13Z,16Z)/22:5(7Z,10Z,13Z,16Z,19Z)/18:3(9Z,12Z,15Z))

Organism: Homo sapiens
Source: Harmonizome dataset HMDB Metabolites of Enzymes
Set type: metabolite
Association: protein-metabolite associations by manual literature curation
Measurement: association by literature curation

Genes (34):
- APOB (apolipoprotein B)
- PNPLA4 (patatin like domain 4, phospholipase and triacylglycerol lipase)
- CD36 (CD36 molecule (CD36 blood group))
- MTTP (microsomal triglyceride transfer protein)
- PNLIPRP2 (pancreatic lipase related protein 2 (gene/pseudogene))
- APOA1 (apolipoprotein A1)
- APOE (apolipoprotein E)
- MOGAT3 (monoacylglycerol O-acyltransferase 3)
- CPT1A (carnitine palmitoyltransferase 1A)
- LIPA (lipase A, lysosomal acid type)
- LIPG (lipase G, endothelial type)
- APOC3 (apolipoprotein C3)
- DGAT1 (diacylglycerol O-acyltransferase 1)
- PNPLA3 (patatin like domain 3, 1-acylglycerol-3-phosphate O-acyltransferase)
- LIPF (lipase F, gastric type)
- APOA5 (apolipoprotein A5)
- P4HB (prolyl 4-hydroxylase subunit beta)
- CETP (cholesteryl ester transfer protein)
- PNLIP (pancreatic lipase)
- LIPE (lipase E, hormone sensitive type)
- PLB1 (phospholipase B1)
- LPL (lipoprotein lipase)
- CPT2 (carnitine palmitoyltransferase 2)
- MOGAT2 (monoacylglycerol O-acyltransferase 2)
- MGLL (monoglyceride lipase)
- LIPC (lipase C, hepatic type)
- MOGAT1 (monoacylglycerol O-acyltransferase 1)
- APOA4 (apolipoprotein A4)
- CES1 (carboxylesterase 1)
- SLC27A1 (solute carrier family 27 member 1)
- CEL (carboxyl ester lipase)
- DGAT2 (diacylglycerol O-acyltransferase 2)
- PNLIPRP1 (pancreatic lipase related protein 1)
- CPT1B (carnitine palmitoyltransferase 1B)

Link: http://www.hmdb.ca/metabolites/HMDB55126
